Transcription factor: SNAI3 (snail family transcriptional repressor 3)
Species: Homo sapiens
Database: ChEA3 tissue library, pancreas
Content: genes co-expressed with the factor in samples of this tissue

Co-expressed genes (300):
BANP H2BC9 KHDRBS2 CALM3 FRAT2 ARHGAP19-SLIT1 STARD5 KRT8P46 EPSTI1 STK26 AIF1L GLYATL1 SNN RRN3P2 KIF28P GLYATL1P1 RP11-142C4.4 BARD1 BIN1 RP11-578C11.2 TRGV7 AP1S2 RBPMS2 H2BC7 RAB37
MSANTD3-TMEFF1 RRM2P3 DCP2 RGS10 TRBV5-4 PYHIN1 ZNF683 SEPTIN6 VSTM2B UXS1 MATK TSNAX-DISC1 TBC1D31 PLEKHO1 AVPR1A E2F6P4 TMEM71 FAM78A SKAP2 REST NAT8B PROS1 CXCR2P1 KLRG1 SUSD3
GPR55 CELF2 NAP1L1 BCL11A MMD THEMIS RAB8A TRDJ3 H3C10 H2AC8 FCRL6 ARMC3 CTSW PIK3CD AL365273.1 C11orf21 APLF ADD3 ATF7IP TMED10P2 HVCN1 SNAP23 ADGRE1 AC006987.6 DAPP1
SCGB1C2 TRAC PSTPIP2 RGS6 CD5L PLEKHA8P1 CCT6A2P RIPOR2 MYCL PPBPP1 F13A1 GFI1B RP11-529J17.3 TRAT1 IRF8 PRKCQ SH2D1A TOMM20P2 H2AC7 PGRMC1 RBM38 PF4V1 ZNF362 MAP3K7CL GPR65
LCP1 SNX20 MFAP3L CAVIN2 PTP4A2P2 GPSM3 NT5M NCF1C STK4 OR7E36P H4C11 RASA3 P2RY14 P2RY10 SPANXN4 H2AC17 FRAT1 MBTD1 AL078584.1 DOCK8 TET1 CLC ZNF438 FLI1 NME8
BTK LILRA4 PCYT1B SEMA4D ANKRD55 PLEK YPEL4 CRHBP H4C6 NRGN GAB3 LIMD2 CSK RP11-231C18.3 NPPA FRMD3 GNRHR PIK3CG DTHD1 SLAMF6 MAX H3C11 AC002486.3 PIP4K2A FAM187B2P
NCR3 ENKUR TRGV5 PGBD4P1 PPBPP2 ICAM3 ELOBP1 RP11-831H9.11 UQCRHP3 OR6R1P CCL5 NFE2 APAF1 TRAF3IP3 BANK1 GRK6 PPBP CNN2 GRAP2 FASLG KIF2A FNBP1 KEL NLRP6 RFX5
LY6G6D CTD-3092A11.3 CCDC102A PDE5A H2BC17 OR2L1P CX3CR1 UTRN SAXO6 PF4 XXBAC-BCX360G3.2 XXBAC-BPG554J19.2 CD40LG IPCEF1 EPS15L1 NDST3 TRBC2 NCF1B BTLA APBA2 SKAP1 TUBB1 RGS18 FCER1G RGS19
TRIM34 ASH2L ARID3B PRKCB STON2 CTB-133G6.1 CD28 RP11-632K20.7 CLEC9A GIMAP2 RP11-474G23.1 L3MBTL3 ARRB2 GZMH ARHGAP10 AC013264.1 FYB1 BIN2 C5orf67 U91328.2 TASL TRGV9 TRIM24 DUSP22 ACER2
FCGR3B CD3D ANO2 WIPF1 CD226 GFI1 PVALB RUBCNL SRGAP2D STON1-GTF2A1L CARD8 KLRB1 PSIP1 CD2 CD3E PRKX SCLT1 MPL AF146191.1 ADAMTS6 CD244 SH3BGRL BCL11B P2RY12 APBB1IP
SAMD14 GAPT KRTAP29-1 H2AC15 TIPE2 MAP3K1 H2BC10 PTPN12 DOCK2 CD247 CTB-50L17.10 GBP5 CRPPA MED12L PZP2P HYCC1 SPX ARHGDIB OIT3 SLFN14 KLRK1 TRAV17 S1PR5 ZNF385A H3C7
RP11-75L1.2 H2AC21 RP11-210L7.1 RP11-578F21.9 TRAV14DV4 TGFB1 CD52 PPP1R12A CCDC175 DEF6 APOBEC3D MORC3 ZDHHC19 UBASH3A ZNF367 TEC MEF2C PADI4 NKG7 NMNAT1P2 CRTAM RARRES2P4 AC006116.13 STK10 KIR2DL5B
